# Variola virus hypothetical protein (gene: D3L)

Organism: Homo sapiens
Source: Enrichr library Virus-Host PPI P-HIPSTer 2020
Set type: human proteins that interact, or are predicted to interact, with a virus or viral protein
Resource: http://phipster.org/

Genes (26):
YWHAH, BRCA1, APP, SRC, VCP, GRB2, CSNK2A1, ATM, SIRT1, FN1, SQSTM1, B2M, ELAVL1, YWHAE, STAT3, YWHAZ, STAT1, NPM1, TRIM28, YWHAQ, YWHAG, MSN, YWHAB, SFN, VCAM1,
RAD23B
